Organism: Mus musculus
Source: PanglaoDB
Organ: Brain
Germ layer: Ectoderm

Canonical markers (7):
Ddc, Esm1, Fev, Slc18a2, Slc22a3, Slc6a4, Tph2

Other markers (1):
Tph1

Cell type: Serotonergic neurons
